# PD230424

Organism: Homo sapiens
Source: Probes & Drugs

Targets (11):
- ALDH1A1 (aldehyde dehydrogenase 1 family member A1): biochemical pActivity 5.05
- FBXO3 (F-box protein 3): biochemical pActivity 5.25
- FFP: biochemical pActivity 5.7
- HPGD (15-hydroxyprostaglandin dehydrogenase): biochemical pActivity 4.45
- KMT2A (lysine methyltransferase 2A): biochemical pActivity 5.28
- LMNA (lamin A/C): biochemical pActivity 4.8
- MEN1 (menin 1): biochemical pActivity 5.28
- NPSR1 (neuropeptide S receptor 1): biochemical pActivity 5.9
- PKM (pyruvate kinase M1/2): biochemical pActivity 5.7
- RORC (RAR related orphan receptor C): biochemical pActivity 4.9
- TGR: biochemical pActivity 5.3
